Organism: Homo sapiens
Source: Harmonizome dataset InterPro Predicted Protein Domain Annotations
Set type: protein domain
Association: protein-protein domain associations by sequence similarity to domain signatures
Measurement: association by computational motif search

Genes (11):
SLC26A8, SLC26A11, SLC26A4, SLC26A10P, SLC26A3, SLC26A5, SLC26A2, SLC26A1, SLC26A7, SLC26A9, SLC26A6

Gene list: Sulfate transporter N-terminal domain with GLY motif
Link: https://www.ebi.ac.uk/interpro/entry/IPR030402
